Organism: Homo sapiens
Source: miEAA, miRTarBase mature

microRNAs (85):
- hsa-miR-1237-5p
- hsa-miR-1253
- hsa-miR-1262
- hsa-miR-1273h-5p
- hsa-miR-1275
- hsa-miR-1288-5p
- hsa-miR-1323
- hsa-miR-1343-3p
- hsa-miR-149-3p
- hsa-miR-185-3p
- hsa-miR-1976
- hsa-miR-23a-5p
- hsa-miR-23b-5p
- hsa-miR-30b-3p
- hsa-miR-30c-1-3p
- hsa-miR-30c-2-3p
- hsa-miR-3122
- hsa-miR-3154
- hsa-miR-3156-5p
- hsa-miR-3622a-3p
- hsa-miR-3622b-3p
- hsa-miR-3689a-3p
- hsa-miR-3689b-3p
- hsa-miR-3689c
- hsa-miR-383-3p
- hsa-miR-3913-5p
- hsa-miR-4251
- hsa-miR-4252
- hsa-miR-4260
- hsa-miR-4279
- hsa-miR-4488
- hsa-miR-450a-1-3p
- hsa-miR-450a-2-3p
- hsa-miR-4656
- hsa-miR-4665-5p
- hsa-miR-4684-5p
- hsa-miR-4697-5p
- hsa-miR-4701-3p
- hsa-miR-4722-3p
- hsa-miR-4728-5p
- hsa-miR-4761-5p
- hsa-miR-4768-5p
- hsa-miR-498-5p
- hsa-miR-5001-3p
- hsa-miR-541-3p
- hsa-miR-548as-3p
- hsa-miR-548o-3p
- hsa-miR-5572
- hsa-miR-597-3p
- hsa-miR-627-3p
- hsa-miR-6513-5p
- hsa-miR-654-5p
- hsa-miR-660-3p
- hsa-miR-6721-5p
- hsa-miR-6727-3p
- hsa-miR-6736-5p
- hsa-miR-6742-3p
- hsa-miR-6747-3p
- hsa-miR-6751-5p
- hsa-miR-6765-3p
- hsa-miR-6770-5p
- hsa-miR-6776-5p
- hsa-miR-6778-3p
- hsa-miR-6779-5p
- hsa-miR-6780a-5p
- hsa-miR-6783-3p
- hsa-miR-6785-5p
- hsa-miR-6788-5p
- hsa-miR-6791-3p
- hsa-miR-6799-5p
- hsa-miR-6803-5p
- hsa-miR-6829-3p
- hsa-miR-6833-3p
- hsa-miR-6836-3p
- hsa-miR-6846-5p
- hsa-miR-6848-5p
- hsa-miR-6852-5p
- hsa-miR-6883-5p
- hsa-miR-6884-5p
- hsa-miR-7106-5p
- hsa-miR-7109-5p
- hsa-miR-7161-3p
- hsa-miR-7977
- hsa-miR-887-5p
- hsa-miR-939-3p

microRNA set: FAM151B
